Organism: Homo sapiens
Source: Harmonizome dataset HMDB Metabolites of Enzymes
Set type: metabolite
Association: protein-metabolite associations by manual literature curation
Measurement: association by literature curation

Genes (34):
- MGLL (monoglyceride lipase)
- PNLIPRP2 (pancreatic lipase related protein 2 (gene/pseudogene))
- CEL (carboxyl ester lipase)
- MOGAT1 (monoacylglycerol O-acyltransferase 1)
- MOGAT2 (monoacylglycerol O-acyltransferase 2)
- CD36 (CD36 molecule (CD36 blood group))
- LIPG (lipase G, endothelial type)
- CPT1A (carnitine palmitoyltransferase 1A)
- PNLIP (pancreatic lipase)
- LIPF (lipase F, gastric type)
- APOC3 (apolipoprotein C3)
- APOE (apolipoprotein E)
- MTTP (microsomal triglyceride transfer protein)
- LIPA (lipase A, lysosomal acid type)
- APOA5 (apolipoprotein A5)
- PLB1 (phospholipase B1)
- DGAT2 (diacylglycerol O-acyltransferase 2)
- APOB (apolipoprotein B)
- DGAT1 (diacylglycerol O-acyltransferase 1)
- MOGAT3 (monoacylglycerol O-acyltransferase 3)
- PNLIPRP1 (pancreatic lipase related protein 1)
- APOA1 (apolipoprotein A1)
- APOA4 (apolipoprotein A4)
- CPT2 (carnitine palmitoyltransferase 2)
- CES1 (carboxylesterase 1)
- P4HB (prolyl 4-hydroxylase subunit beta)
- PNPLA4 (patatin like domain 4, phospholipase and triacylglycerol lipase)
- SLC27A1 (solute carrier family 27 member 1)
- LIPE (lipase E, hormone sensitive type)
- CETP (cholesteryl ester transfer protein)
- CPT1B (carnitine palmitoyltransferase 1B)
- LPL (lipoprotein lipase)
- LIPC (lipase C, hepatic type)
- PNPLA3 (patatin like domain 3, 1-acylglycerol-3-phosphate O-acyltransferase)

Gene list: TG(22:1(13Z)/18:0/22:1(13Z))
Link: http://www.hmdb.ca/metabolites/HMDB51459
